# primary germ layer

Organism: Danio rerio
Source: Alliance of Genome Resources curated wild-type expression
Aspect: zebrafish anatomy
Further genes annotated only to more specific terms: 2828

Portion of tissue that consists of a layer of cells that form during embryogenesis that will give rise to all structures of the organism.

Genes expressed here (1):
- sar1b (secretion associated, Ras related GTPase 1B): (Segmentation:5-9 somites, RNA in situ) PMID:25559265

Identifier: ZFA:0001122
Synonyms: embryonic germ layers
Parent terms: is a portion of tissue
Child terms with annotated genes: ectoderm (1454); endoderm (357); mesoderm (1823)
